dolichol metabolic process (GO:0019348)
Homo sapiens, miEAA, GO Annotations indirect mature

microRNAs (116):
- hsa-miR-100-5p
- hsa-miR-1207-5p
- hsa-miR-1233-5p
- hsa-miR-1238-5p
- hsa-miR-1255a
- hsa-miR-1255b-5p
- hsa-miR-125a-3p
- hsa-miR-127-5p
- hsa-miR-1273h-5p
- hsa-miR-1294
- hsa-miR-147a
- hsa-miR-149-3p
- hsa-miR-1827
- hsa-miR-185-5p
- hsa-miR-18b-5p
- hsa-miR-1915-3p
- hsa-miR-214-3p
- hsa-miR-218-5p
- hsa-miR-26b-5p
- hsa-miR-30b-3p
- hsa-miR-30c-1-3p
- hsa-miR-30c-2-3p
- hsa-miR-31-5p
- hsa-miR-3121-5p
- hsa-miR-3611
- hsa-miR-3619-5p
- hsa-miR-3689a-3p
- hsa-miR-3689b-3p
- hsa-miR-3689c
- hsa-miR-377-5p
- hsa-miR-3925-3p
- hsa-miR-3928-5p
- hsa-miR-3934-5p
- hsa-miR-4251
- hsa-miR-4261
- hsa-miR-4270
- hsa-miR-4271
- hsa-miR-4283
- hsa-miR-4294
- hsa-miR-4306
- hsa-miR-4316
- hsa-miR-4329
- hsa-miR-4425
- hsa-miR-4441
- hsa-miR-4481
- hsa-miR-4496
- hsa-miR-4501
- hsa-miR-4504
- hsa-miR-4524a-3p
- hsa-miR-4644
- hsa-miR-4659a-5p
- hsa-miR-4659b-5p
- hsa-miR-4668-5p
- hsa-miR-4693-3p
- hsa-miR-4696
- hsa-miR-4704-3p
- hsa-miR-4725-3p
- hsa-miR-4728-5p
- hsa-miR-4736
- hsa-miR-4745-5p
- hsa-miR-4751
- hsa-miR-4758-5p
- hsa-miR-4763-3p
- hsa-miR-4779
- hsa-miR-4785
- hsa-miR-5010-3p
- hsa-miR-5187-5p
- hsa-miR-542-3p
- hsa-miR-542-5p
- hsa-miR-5581-3p
- hsa-miR-5586-3p
- hsa-miR-574-5p
- hsa-miR-6086
- hsa-miR-6124
- hsa-miR-615-3p
- hsa-miR-6165
- hsa-miR-634
- hsa-miR-655-5p
- hsa-miR-6731-5p
- hsa-miR-6754-5p
- hsa-miR-6757-5p
- hsa-miR-6761-5p
- hsa-miR-6764-5p
- hsa-miR-6777-5p
- hsa-miR-6778-5p
- hsa-miR-6779-5p
- hsa-miR-6780a-5p
- hsa-miR-6780b-5p
- hsa-miR-6783-5p
- hsa-miR-6785-5p
- hsa-miR-6788-5p
- hsa-miR-6796-3p
- hsa-miR-6799-5p
- hsa-miR-6805-5p
- hsa-miR-6806-3p
- hsa-miR-6815-5p
- hsa-miR-6818-5p
- hsa-miR-6825-5p
- hsa-miR-6846-5p
- hsa-miR-6848-5p
- hsa-miR-6865-5p
- hsa-miR-6867-5p
- hsa-miR-6872-3p
- hsa-miR-6878-5p
- hsa-miR-6883-5p
- hsa-miR-6889-5p
- hsa-miR-7106-5p
- hsa-miR-7150
- hsa-miR-761
- hsa-miR-764
- hsa-miR-8085
- hsa-miR-873-5p
- hsa-miR-887-5p
- hsa-miR-92a-1-5p
- hsa-miR-99a-3p
- hsa-miR-99b-3p
